Organism: Homo sapiens
Source: GenCC gene-disease validity submissions

Genes (2):
- PITX2 (paired like homeodomain 2): supportive (autosomal dominant, Orphanet) PMID:19513095 PMID:24433355
- FOXC1 (forkhead box C1): supportive (autosomal dominant, Orphanet) PMID:9620769 PMID:11170889

Disease: Rieger anomaly
Identifier: MONDO:0019628
